Organism: Homo sapiens
Source: Enrichr library DisGeNET
Set type: genes associated with a disease
Resource: https://www.disgenet.org

Genes (15):
- ASL (argininosuccinate lyase)
- CCR8 (C-C motif chemokine receptor 8)
- CD1D (CD1d molecule)
- CXCL8 (C-X-C motif chemokine ligand 8)
- FCN2 (ficolin 2)
- GPT (glutamic--pyruvic transaminase)
- IFNG (interferon gamma)
- IL17D (interleukin 17D)
- IL27 (interleukin 27)
- IL6 (interleukin 6)
- MBL2 (mannose binding lectin 2)
- MBP (myelin basic protein)
- MYDGF (myeloid derived growth factor)
- NCR1 (natural cytotoxicity triggering receptor 1)
- PDLIM5 (PDZ and LIM domain 5)

Gene set: Acute type B viral hepatitis
